GO term: inner ear auditory receptor cell differentiation
Species: Macaca mulatta
Database: Gene Ontology annotations
Description: The process in which a relatively unspecialized inner cell acquires specialized features of an auditory hair cell.
Identifier: GO:0042491
Synonyms: auditory hair cell differentiation
Parent terms: is a hair cell differentiation; is a inner ear receptor cell differentiation
Child terms with annotated genes: auditory receptor cell fate commitment (1); auditory receptor cell development (9)
Aspect: biological process
Evidence codes: IBA biological aspect of ancestor

Genes annotated directly (1):
- MYO6 (myosin VI): involved in, IBA

Further genes annotated to more specific terms (10):
KCNQ1 JAG2 SLC4A7 SOD1 MYO3B WHRN TPRN CLRN2 PLS1 PAFAH1B1
